Phenotype: Anisopoikilocytosis
Species: Homo sapiens
Database: Human Phenotype Ontology gene annotations
Description: A type of poikilocytosis characterized by the presence in the blood of erythrocytes of varying sizes and abnormal shapes.
Identifier: HP:0004823
Parent terms: is a Poikilocytosis

Genes with this phenotype in their diseases (11):
- CAD (carbamoyl-phosphate synthetase 2, aspartate transcarbamylase, and dihydroorotase): developmental and epileptic encephalopathy, 50 (OMIM:616457, 6/6)
- CUBN (cubilin): Imerslund-Gräsbeck syndrome (ORPHA:35858, frequent)
- STEAP3 (STEAP3 metalloreductase): Severe congenital hypochromic anemia with ringed sideroblasts (ORPHA:300298, frequent)
- SC5D (sterol-C5-desaturase): Lathosterolosis (ORPHA:46059, frequent); lathosterolosis (OMIM:607330, 1/1)
- HBB (hemoglobin subunit beta): Beta-thalassemia major (ORPHA:231214, very frequent)
- KCNN4 (potassium calcium-activated channel subfamily N member 4): dehydrated hereditary stomatocytosis 2 (OMIM:616689, 3/3)
- CLPB (ClpB family mitochondrial disaggregase): 3-methylglutaconic aciduria type 7a (OMIM:619835, 1/6)
- MPIG6B (megakaryocyte and platelet inhibitory receptor G6b): thrombocytopenia, anemia, and myelofibrosis (OMIM:617441, 4/4)
- AMN (amnion associated transmembrane protein): Imerslund-Gräsbeck syndrome (ORPHA:35858, frequent)
- KLF1 (KLF transcription factor 1): congenital dyserythropoietic anemia type IVb (OMIM:620969, 2/2)
- CRIPT (CXXC repeat containing interactor of PDZ3 domain): Rothmund-Thomson syndrome type 3 (OMIM:615789, 1/2)
